Organism: Arabidopsis thaliana
Source: AGRIS AtRegNet

Confirmed direct targets, activated, PMID 25265867 (1):
VND7

Transcription factor: ANAC026 (AT1G62700)
